# PMC4149353-pone.0102909.s002.xlsx-Striatum NonPD UP-Symbol

Organism: Homo sapiens
Source: Enrichr library Rummagene signatures
Set type: gene sets mined from supplementary tables of open-access papers
Resource: https://rummagene.com/

Labelled up (1769):
AACS, AADAT, AAMP, AASS, ABCA2, ABCB10, ABCC8, ABCC9, ABCG1, ABHD14A, ABHD17B, ABHD18, ABHD8, ABRACL, ACAD8, ACAP3, ACBD6, ACCS, ACD, ACO2, ACOT4, ACOT8, ACTB, ACTG2, ACTN1,
ACTR1B, ACTR3B, ACYP1, ADAM11, ADAM23, ADAMTS8, ADAP1, ADAT1, ADCY1, ADCYAP1, ADGRB2, ADGRB3, ADGRE1, ADGRG1, ADGRL2, ADGRV1, ADTRP, AEBP1, AGAP1, AGAP3, AGFG1, AGO2, AHCYL1, AHR, AHRR,
AIF1, AK5, AKAP13, AKAP5, AKAP8L, AKIRIN2, AKT1S1, ALDH8A1, ALDOA, ALG1, ALG13, ALG1L2, ALKAL2, ALKBH8, ALYREF, AMER2, AMFR, ANAPC2, ANAPC4, ANGPTL4, ANK3, ANKRD33B, ANKRD39, ANKS1B, ANTKMT,
ANXA1, ANXA11, ANXA7, AOPEP, AP1M1, AP2A1, AP2A2, AP2M1, AP2S1, AP3B2, AP3D1, APBA2, APLNR, APOBEC3B, APOBEC3D, APOBEC3F, APOBEC3G, APOBEC3H, APOLD1, APP, APPL1, AQP1, ARAF, ARC, ARF1,
ARF5, ARFGAP2, ARGLU1, ARHGAP21, ARHGAP26, ARHGAP32, ARHGAP39, ARHGDIG, ARHGEF25, ARHGEF4, ARL2, ARL4C, ARMCX3, ARMCX4, ARMCX5, ARPC4, ARRB2, ARRDC4, ASB13, ASH1L, ASIC3, ASL, ASNS, ASPSCR1, ASTE1,
ASTN1, ATF7IP, ATM, ATP1A1, ATP1A3, ATP1B2, ATP2B1, ATP2B2, ATP5F1D, ATP6V0C, ATP6V1G2, ATRAID, ATRNL1, ATRX, ATXN7L3, ATXN7L3B, B2M, B3GALT2, B3GLCT, B4GALNT4, BAD, BAIAP3, BAP1, BASP1, BBLN,
BBS2, BBS5, BCKDK, BCL11A, BCL2A1, BCL2L1, BCL6, BCL7A, BCL7C, BDNF, BDP1, BEND5, BHLHE40, BLOC1S4, BLTP2, BLZF1, BMERB1, BMP2K, BMPER, BNIP3L, BOD1L1, BOLA3, BRD2, BRD3OS, BRI3,
BRINP2, BRSK2, BSG, BSN, BSPRY, BTBD2, C1D, C1QA, C1QB, C1QBP, C1QC, C1QTNF4, C1R, C1S, C3, C7, CA11, CAB39L, CABP1, CACNA1E, CACNB2, CACNB4, CADM4, CADPS2, CALM3,
CALY, CAMK1, CAMK1D, CAMK2A, CAMK2N1, CAMK4, CAMKK2, CAMKV, CAMTA2, CAP2, CAPG, CAPN1, CAPNS1, CARD19, CASP6, CASQ1, CAV1, CAV2, CBLN2, CBS, CBX7, CCAR2, CCDC18, CCDC186, CCK,
CCL19, CCL2, CCN1, CCND2, CCND3, CCNH, CCT6B, CD14, CD38, CD44, CD47, CD74, CD9, CDAN1, CDC14B, CDC14C, CDC37, CDC40, CDC42EP1, CDC42EP4, CDC42EP5, CDC7, CDH1, CDH10, CDH12,
CDH13, CDH19, CDK10, CDK14, CDK5, CDK9, CDKN1C, CDKN2D, CEACAM1, CEACAM5, CEACAM6, CEACAM7, CEBPB, CEBPD, CELF1, CELF2, CELF4, CELF5, CENPT, CENPV, CEP290, CEP295, CEP41, CEP72, CEP83,
CERS5, CFAP298, CHCHD10, CHCHD6, CHD5, CHFR, CHI3L1, CHL1, CHN1, CHRDL1, CHRM1, CHRM3, CHRNB1, CHST1, CHTF8, CHURC1, CIB1, CIRBP, CISD1, CKB, CLCC1, CLDN5, CLEC3B, CLIP1, CLN5,
CLPX, CLSTN1, CLSTN2, CLU, CMIP, CMTM5, CMTM8, CMTR1, CNIH2, CNKSR2, CNN3, CNOT2, CNTN4, CNTNAP2, COA7, COIL, COL5A2, COLGALT2, COPE, COPG1, CORO1A, COX7A1, COXFA4L2, CPE, CPEB4,
CPNE4, CPT2, CRB2, CREG2, CRIM1, CRIP2, CRISPLD1, CRLF3, CRTAC1, CRYM, CSAD, CSGALNACT1, CSRP2, CSTPP1, CTBS, CTDSP2, CTSB, CTSD, CTSH, CTTN, CTXN1, CUEDC1, CUL2, CUL5, CUX2,
CXCL9, CXXC5, CYB561D2, CYBA, CYBB, CYBC1, CYCS, CYP1B1, CYP4F11, CYP4F12, CYP4F2, CYP51A1, CYRIA, DAAM1, DAGLB, DALRD3, DARS1, DBI, DBNL, DBP, DCAF15, DCAF6, DCBLD1, DCLK1, DCLRE1C,
DCP1B, DCT, DCTD, DDN, DDX21, DDX24, DDX41, DDX51, DDX60, DEAF1, DENND3, DENND4C, DENND6A, DERA, DERPC, DGCR2, DGKG, DGKZ, DHRS11, DHRS7, DIO2, DIRAS2, DKK2, DKK3, DLG2,
DLG4, DMTN, DNAJA3, DNAJB14, DNAJC17, DNAJC7, DNASE2, DNLZ, DNM1, DNMT1, DNPH1, DOC2A, DOK6, DOP1A, DOP1B, DPM1, DPP10, DPP8, DRP2, DTD1, DTNA, DUSP12, DUSP2, DUSP28, DUSP6,
DYDC2, DYNC1H1, DYNC2I1, DYNC2I2, DYNC2LI1, EBNA1BP2, EEF1A2, EEF1AKMT2, EEF2, EFHD2, EFNA5, EFNB2, EGR3, EGR4, EI24, EID2B, EIF1AX, EIF1AY, EIF2S3, EIF2S3B, EIF4G1, ELAPOR1, ELF1, ELL2, EMP1,
EMP3, EMX2, ENC1, ENDOG, EPHA4, EPHB6, EPHX4, EPRS1, EPS15L1, ERCC2, ERF, ERGIC2, ERI3, ESCO1, EXOC8, EXOSC2, EXOSC9, EXT1, EXTL1, EZR, F12, F3, FABP7, FADS1, FADS3,
FAHD1, FAHD2A, FAHD2B, FAM110C, FAM114A1, FAM131A, FAM13A, FAM161A, FAM163A, FAM171B, FAM204A, FAM217B, FAM228A, FAM81A, FAM89B, FANCG, FASTKD3, FAU, FBXL12, FBXL15, FBXL16, FBXO17, FBXO33, FBXO41, FBXO6,
FBXW7, FCER1G, FCGBP, FCHO1, FEM1A, FER, FEZ2, FEZF2, FHL2, FIS1, FKBP8, FLNA, FLRT2, FLRT3, FMNL2, FN3K, FN3KRP, FNBP4, FNIP2, FOXG1, FOXO1, FOXP1, FOXRED2, FPGS, FPR1,
FREM2, FREM3, FRMD3, FRMD8, FRMD8P1, FSCN1, FSD1L, FUS, FXYD4, FXYD7, G6PD, GABBR2, GABRA1, GABRA2, GABRA3, GABRA5, GABRB1, GABRB2, GABRD, GADD45A, GADD45GIP1, GALNT14, GALNT15, GALNT16, GALNT17,
GALNT2, GALNTL5, GAP43, GAS7, GASK1A, GATAD1, GBP1, GBP2, GBP3, GCA, GCOM1, GDA, GDAP1L1, GDI1, GDPD1, GFOD1, GFRA2, GINM1, GK5, GLB1L3, GLDC, GLIPR2, GLIS3, GLRX, GLS2,
GLUD1, GLUD2, GLUL, GNA11, GNA14, GNAI2, GNB2, GNB4, GNE, GNG12, GNG2, GNG5, GNG5B, GNL3, GNPNAT1, GOLGA2, GOLIM4, GPATCH8, GPC1, GPI, GPM6A, GPNMB, GPR155, GPR162, GPR22,
GPR37L1, GPR6, GPR63, GPT2, GRAMD4, GRB2, GREM2, GRIA2, GRIA3, GRIN1, GRIN2A, GRK2, GRK3, GRM2, GSAP, GSE1, GSN, GSR, GSTM1, GSTM5, GSTT1, GTF2F1, GTF2H4, GTPBP3, H1-0,
H1-10, H1-2, H2AZ1, HACL1, HACL2, HAMP, HAPLN4, HAUS3, HAUS7, HCLS1, HCN1, HDDC3, HECTD1, HECW1, HECW2, HERC1, HES1, HES6, HILPDA, HIVEP2, HK2, HLA-DMA, HLA-DMB, HLA-DRA, HLF,
HMBOX1, HMGB2, HMGCS1, HNRNPH1, HNRNPL, HNRNPU, HOOK1, HOPX, HPCAL1, HPCAL4, HPS5, HRK, HS3ST2, HS3ST4, HS6ST3, HSD17B3, HSH2D, HSPA14, HSPA1B, HTR2A, ICAM5, ID1, ID2, ID3, ID4,
IDH3G, IDS, IER5, IER5L, IFI30, IFI35, IFI44L, IFIT3, IFITM1, IFITM2, IFITM3, IFNAR2, IFNGR2, IGFBP3, IGFBP4, IGFBP7, IGSF21, ILKAP, IMMP2L, ING2, INIP, INO80E, INPP5B, INPP5E, INSIG1,
IPCEF1, IQSEC1, IRAG2, IRF2, IRF3, ISG15, ISG20, ISLR, ISLR2, ITCH, ITGA3, ITGB4, ITM2C, ITPKA, ITPR1, JAZF1, JOSD1, JPH1, JPH3, JUN, JUND, KATNB1, KATNIP, KBTBD12, KCNA3,
KCNAB2, KCNB1, KCNC1, KCNH3, KCNIP2, KCNIP4, KCNJ3, KCNJ4, KCNJ9, KCNK1, KCNK12, KCNMA1, KCNMB4, KCNQ5, KCNS1, KCNT1, KCNT2, KCNV1, KCTD1, KCTD13, KCTD16, KCTD5, KDM2B, KDM6A, KDSR,
KHDRBS1, KIAA0319, KIAA0513, KIF1A, KLC2, KLF10, KLF13, KLF2, KLF9, KLHDC3, KLHDC9, KLHL22, KLHL32, KMT2E, KNDC1, KNOP1, KPNA6, KPNB1, KRABD5, KRAS, KRR1, KRT17, KTI12, KYAT3, L2HGDH,
LAGE3, LAP3, LAPTM5, LARP1, LDAF1, LDB2, LDB3, LDLR, LEMD2, LGALS3, LGI4, LHX2, LIAS, LILRA1, LILRA2, LILRA3, LILRA4, LILRA6, LILRB1, LILRB2, LILRB5, LIN37, LINGO1, LINGO2, LMO3,
LMO4, LMO7, LMTK1, LNX1, LRFN3, LRP1, LRP1B, LRRC2, LRRC4, LRRC40, LRRC42, LRRC4B, LRRC57, LRRC7, LRRC75A, LRRC8B, LRRCC1, LRRFIP1, LRRK2, LRRTM1, LRRTM4, LSAMP, LSM14B, LTBP3, LTC4S,
LTF, LURAP1L, LUZP1, LXN, LY6E, LY6G5B, LY6H, LYN, LYRM9, LYZ, LZIC, LZTS2, M6PR, MAD2L1, MAD2L2, MAF1, MAFB, MAFF, MAFG, MAG, MAGI1, MAL2, MAN1C1, MAN2A1, MANSC1,
MAOB, MAP2K1, MAP3K3, MAPK8, MAPK8IP1, MAPK8IP2, MAPKAPK5, MAPRE3, MAPT, MARCKS, MARK1, MARK2, MAS1, MAST3, MAT2A, MATCAP1, MATN2, MBTD1, MCRIP1, MED13L, MED16, MED24, MED29, MEF2A, MEF2C,
MEIS3, MEIS3P1, MEIS3P2, METTL26, MGLL, MGRN1, MGST1, MIB2, MICAL2, MICALL2, MIF, MIGA1, MLC1, MLIP, MLLT10, MLST8, MNT, MPHOSPH8, MPHOSPH9, MPND, MPP7, MPPED1, MREG, MRPL4, MRPL54,
MRPS10, MRPS30, MRS2, MRTFB, MRTO4, MSL2, MSRA, MSX1, MT1X, MT2A, MT4, MTMR9, MTR, MTRFR, MVB12A, MVP, MYADM, MYH10, MYO5C, MYSM1, MYZAP, MZT2A, MZT2B, N4BP2L1, NAA25,
NAA35, NADK2, NAF1, NAGPA, NAMPT, NAP1L3, NAPA, NAPEPLD, NAPRT, NARF, NAV3, NBEAL1, NCDN, NCEH1, NCKIPSD, NCOR2, NCS1, NDFIP1, NDFIP2, NDRG3, NDST3, NDUFB7, NDUFC1, NDUFC2, NDUFC2-KCTD14,
NDUFS1, NDUFS7, NECAB1, NEFL, NEGR1, NEK6, NELL2, NETO1, NEUROD1, NEUROD2, NEUROD6, NEXMIF, NFIB, NFIC, NGEF, NIM1K, NKAIN1, NKTR, NLK, NME1, NME3, NME5, NMNAT2, NMRAL1, NMRK1,
NMT1, NMT2, NMU, NOL4, NPAS4, NPC2, NPDC1, NPHP1, NPHP3, NPTX1, NPTX2, NPTXR, NR1D1, NR1D2, NR1H2, NR4A1, NR4A2, NRGN, NRN1, NRSN2, NRXN1, NRXN3, NSMF, NSUN6, NT5C3A,
NT5DC3, NTN4, NTNG2, NTRK3, NUAK1, NUBP2, NUCB1, NUDT14, NUMBL, NUP107, NUP58, NXPH1, OAS3, OCA2, ODF2L, OGDH, OGFOD3, OGT, OLFM1, OLFM2, OLFM3, OLIG2, OLR1, OPCML, OPN3,
OPRK1, OSBPL11, OSBPL3, OSGEP, OSTF1, OTOGL, OTUB1, OTUD7A, OVGP1, P2RY1, P4HB, P4HTM, PAH, PAK1, PAK5, PALB2, PALD1, PAMR1, PANK3, PARM1, PARP12, PCCB, PCDH19, PCDH9, PCDHB10,
PCDHB11, PCDHB12, PCDHB14, PCDHB15, PCDHB16, PCDHB6, PCDHB9, PCSK1, PCSK1N, PCSK5, PDCD2L, PDCD7, PDE1A, PDE1B, PDE2A, PDIA2, PDK3, PDLIM4, PDPN, PDSS1, PDXP, PDZRN3, PDZRN4, PER2, PEX14,
PEX7, PFDN6, PFKL, PFKP, PFN1, PGK1, PGLS, PGM2L1, PGP, PHACTR1, PHACTR4, PHAF1, PHAX, PHF20, PHKG1, PHLDA3, PHYHIP, PI4KA, PIAS1, PIAS4, PIBF1, PIGO, PIGT, PIGX, PIK3IP1,
PIK3R1, PILRB, PIN1, PITPNM1, PITPNM2, PKD1, PKDCC, PKIG, PLA2G7, PLAC8, PLAGL1, PLD3, PLEC, PLEKHA1, PLEKHA2, PLEKHM2, PLIN3, PLK2, PLLP, PLP2, PLPPR4, PLPPR5, PLSCR1, PLTP, PLXNA2,
PLXNB2, PLXNC1, PLXND1, PMF1, PMF1-BGLAP, PMVK, PNISR, PNMA8A, PODXL2, POLE3, POLM, POLR2D, POLR2M, POR, PPA2, PPFIA4, PPFIBP1, PPIB, PPIG, PPIL3, PPL, PPM1K, PPOX, PPP1R14A, PPP1R16A,
PPP1R2, PPP1R2B, PPP1R2P1, PPP1R35, PPP2R1A, PPP2R2C, PPP3CA, PPP3CB, PPP3R1, PPP4R2, PPWD1, PRADC1, PRC1, PRDX5, PREP, PRICKLE1, PRKAB1, PRKAB2, PRKAR1B, PRKCB, PRKCE, PRMT3, PRMT7, PRMT8, PROSER3,
PRPF31, PRPF6, PRPS2, PRR11, PRRC1, PRRG3, PRRT2, PRRT3, PRSS1, PRSS2, PRSS3, PRSS3P2, PRXL2C, PSAP, PSD, PSD3, PSENEN, PSG1, PSG3, PSG4, PSG6, PSG7, PSG8, PSG9, PSMB3,
PSMB4, PSMB8, PSMB9, PSMD3, PSMG1, PSMG4, PSTK, PTER, PTMS, PTP4A3, PTPN2, PTPN4, PTPN5, PTPRK, PTPRO, PTPRT, PTPRU, PTRH1, PUF60, PVALB, PWP2, PXDN, PYCR2, PYCR3, PYGL,
QTRT1, R3HDM1, R3HDM4, RAB1B, RAB1C, RAB33A, RAB35, RAB40A, RAB40AL, RAB40B, RAB40C, RAB6B, RABGAP1L, RABGGTA, RAI2, RALBP1, RAP1A, RAP1GAP2, RAPGEF1, RAPGEF2, RAPGEF4, RAPGEF6, RAPGEFL1, RASAL1, RASD1,
RASGRP1, RASL10A, RASL11B, RASSF1, RBBP4, RBBP5, RBFOX1, RBFOX3, RBL2, RBM24, RBM25, RBM26, RBM3, RBM4, RBM42, RBM43, RCOR1, REL, RETREG1, REV3L, REX1BD, RFTN1, RFWD3, RFX4, RFXAP,
RGL1, RGR, RGS1, RGS11, RGS12, RGS4, RGS7BP, RHBDL1, RHOB, RHOBTB1, RHOBTB2, RHOC, RHPN2, RHPN2P1, RIF1, RIMS3, RMND1, RNASE2, RNASE3, RNASET2, RND1, RNF115, RNF121, RNF126, RNF145,
RNF150, RNF208, RNF24, RNF25, RORB, RP9, RPL22L1, RPL27A, RPL3, RPL39L, RPN1, RPRM, RPRML, RPS23, RPS6KA1, RPS6KC1, RRAGD, RRAS, RSAD2, RSF1, RSKR, RSPO2, RTL8A, RTL8B, RTL8C,
RTN1, RTN4R, RUNDC3A, RUSC2, RUSF1, RXFP1, RYR2, S100A11, S100A16, S100A6, S100A8, S100A9, S1PR5, SART3, SATB1, SATB2, SBF1, SBK1, SCAI, SCAMP1, SCAND1, SCARA3, SCG3, SCIN, SCN1A,
SCN1B, SCN2A, SCN3B, SDAD1, SDC3, SDF4, SDHAF4, SECISBP2L, SECTM1, SELENOH, SEMA4F, SERPINA3, SERPINB1, SERPINF1, SERPING1, SERPINI1, SERTAD3, SERTAD4, SETBP1, SFN, SFR1, SFRP1, SFRP2, SFXN3, SGK1,
SGSM2, SGSM3, SH2B2, SH2D3C, SH2D5, SH3GL2, SH3GLB2, SH3TC1, SHANK2, SHC3, SIDT1, SIRPA, SIVA1, SKP1, SLBP, SLC11A2, SLC15A4, SLC17A6, SLC17A7, SLC22A17, SLC24A2, SLC25A22, SLC25A36, SLC25A37, SLC25A43,
SLC26A4, SLC27A3, SLC27A4, SLC2A10, SLC2A8, SLC30A3, SLC30A4, SLC35A1, SLC35D2, SLC35E2A, SLC35E2B, SLC35E3, SLC35F2, SLC39A1, SLC39A12, SLC43A2, SLC44A1, SLC47A1, SLC47A2, SLC4A1AP, SLC60A1, SLC66A3, SLC6A9, SLC7A11, SLC8A2,
SLCO1C1, SLITRK1, SLITRK4, SLITRK5, SLN, SMAD9, SMAP2, SMC3, SMC5, SMIM29, SMPX, SMURF2, SMYD2, SNAP47, SNCA, SNCB, SNORC, SNRNP40, SNRPB, SNTB2, SNX12, SNX32, SOCS7, SOD2, SOHLH1,
SORCS1, SOSTDC1, SOX2, SOX5, SP4, SPATS2, SPECC1, SPG7, SPNS1, SPRYD3, SPTBN2, SPTSSA, SRD5A1, SRD5A3, SREBF1, SREBF2, SRRM2, SRRM4, SRSF2, SSBP3, SSPN, SSTR2, SSX2IP, ST6GALNAC5, ST8SIA5,
STAC2, STAMBPL1, STARD3, STARD9, STAT3, STAT4, STEAP4, STK32C, STMN1, STMN4, STOX2, STPG1, STT3A, STX1A, STXBP1, STXBP5, STXBP5L, SUCLA2, SUGP2, SULF1, SV2B, SVOP, SYMPK, SYN1, SYN2,
SYN3, SYNGR2, SYNPR, SYP, SYT1, SYT13, SYT16, SYTL2, TACC1, TAF10, TAF11, TAF1D, TAF6, TAFA1, TAFA2, TAGLN2, TAGLN3, TANC2, TARBP1, TARDBP, TBC1D24, TBC1D7, TBCC, TBL1XR1, TBR1,
TCEA3, TCEAL1, TCERG1, TCERG1L, TCF4, TCIM, TDRD9, TEF, TERF1, TESK2, TESPA1, TEX9, TFAP2E, TFRC, TGFB1I1, TGFBR3, TGFBRAP1, TGOLN2, THEMIS, THEMIS2, THOC2, THOP1, THRAP3, THRB, THUMPD1,
TIAM2, TIMM29, TIMP1, TIPE1, TIPIN, TIPRL, TLCD4, TLE4, TLE5, TLNRD1, TM6SF1, TM7SF2, TMA16, TMBIM1, TMBIM6, TMC7, TMED4, TMEM120A, TMEM130, TMEM132B, TMEM134, TMEM145, TMEM14B, TMEM14C, TMEM14DP,
TMEM14EP, TMEM160, TMEM163, TMEM165, TMEM185A, TMEM209, TMEM220, TMEM223, TMEM231, TMEM25, TMEM256, TMEM259, TMEM268, TMEM53, TMEM54, TMEM59L, TMEM69, TMSB10, TMTC4, TNFRSF1A, TNNT2, TNRC6B, TOB2, TOLLIP, TOMM20,
TOMM40L, TOP1, TOX, TOX2, TPM4, TPPP3, TPST1, TRAP1, TRHDE, TRIM2, TRIM47, TRIM65, TRIM9, TRIO, TSEN2, TSEN34, TSHZ3, TSLIG3B, TSLIG3C, TSNAX, TSPAN14, TSPAN15, TSPAN5, TSPAN7, TSPO,
TSPOAP1, TSPYL1, TSPYL6, TTC17, TTC32, TTC7B, TTC9B, TTF2, TTLL1, TTYH3, TUBA3C, TUBA3D, TUBA4A, TUBB2B, TUBB3, TUBE1, TUBGCP6, TUFT1, TWIST1, TXN2, TXNIP, TYMS, TYRO3, TYROBP, UBE2E2,
UBE2I, UBE2M, UBE2W, UBN1, UBR7, UBXN2A, UBXN6, UBXN7, UGCG, UHMK1, UNC13A, UNC13C, UNC5A, UNG, UNK, UPP1, UQCC3, USO1, USP10, USP11, USP20, USP28, UTP3, VAMP2, VASP,
VCL, VCPKMT, VHL, VIM, VIP, VIPR1, VPS35, VSIG4, VSNL1, VSTM2L, WASF1, WASHC4, WBP2, WBP2NL, WDR13, WDR17, WDR43, WDR47, WDR54, WIF1, XK, XKR6, XRCC2, YEATS4, YIPF3,
YJEFN3, YPEL2, YPEL3, YPEL4, YTHDC2, YTHDF2, YWHAB, YWHAE, YWHAH, YY1, ZBBX, ZBTB16, ZBTB18, ZBTB38, ZC3H7A, ZCCHC12, ZCCHC18, ZDBF2, ZDHHC13, ZDHHC23, ZFP14, ZFP30, ZFPM1, ZFPM2, ZHX1,
ZMYM5, ZNF117, ZNF124, ZNF136, ZNF160, ZNF184, ZNF217, ZNF267, ZNF274, ZNF277, ZNF281, ZNF324, ZNF324B, ZNF329, ZNF347, ZNF382, ZNF385B, ZNF395, ZNF414, ZNF420, ZNF462, ZNF490, ZNF512B, ZNF566, ZNF595,
ZNF607, ZNF608, ZNF665, ZNF670, ZNF7, ZNF708, ZNF716, ZNF718, ZNF726, ZNF728, ZNF732, ZNF770, ZNF827, ZNF880, ZNF90, ZNRD2, ZNRF3, ZWILCH, ZXDC

Study: PMC4149353
